Organism: Homo sapiens
Source: Gene Ontology annotations
Aspect: biological process
Evidence codes: IBA biological aspect of ancestor; IDA direct assay; IEA electronic annotation; IMP mutant phenotype

Genes annotated directly (7):
- FASTKD5 (FASTK mitochondrial RNA regulator 5): involved in, IEA; IBA
- FASTKD3 (FASTK mitochondrial RNA regulator 3): involved in, IDA PMID:27789713; IEA; IBA
- PDE12 (phosphodiesterase 12): involved in, IMP PMID:21666256
- FASTKD4 (FASTK mitochondrial RNA regulator 4): involved in, IMP PMID:28335001; IEA; IBA
- FASTKD1 (FASTK mitochondrial RNA regulator 1): involved in, IMP PMID:28335001; IEA; IBA
- FASTKD2 (FASTK mitochondrial RNA regulator 2): involved in, IEA; IBA
- FASTK (Fas activated serine/threonine kinase): involved in, IEA; IBA

GO term: regulation of mitochondrial mRNA stability
Any process that modulates the propensity of mitochondrial mRNA molecules to degradation. Includes processes that both stabilize and destabilize mitochondrial mRNAs.
Identifier: GO:0044528
Parent terms: is a regulation of mRNA stability
